regulation of glomerular filtration
Bos taurus, Gene Ontology annotations

Any process that modulates the frequency, rate or extent of glomerular filtration. Glomerular filtration is the process in which blood is filtered by the glomerulus into the renal tubule.

Identifier: GO:0003093
Parent terms: is a regulation of renal system process
Regulates: regulates glomerular filtration
Child terms with annotated genes: negative regulation of glomerular filtration (1)
Aspect: biological process
Evidence codes: IEA electronic annotation; ISS sequence or structural similarity

Genes annotated directly (2):
- EMP2 (epithelial membrane protein 2): involved in, ISS
- PTPRO (protein tyrosine phosphatase receptor type O): involved in, IEA

Further genes annotated to more specific terms (1):
F2R
